GPI
Homo sapiens, miEAA, NPInter mature

microRNAs (71):
- hsa-miR-770-5p
- hsa-miR-217-5p
- hsa-miR-485-3p
- hsa-miR-340-3p
- hsa-miR-331-3p
- hsa-miR-513b-5p
- hsa-miR-4429
- hsa-miR-330-3p
- hsa-miR-500b-5p
- hsa-miR-141-3p
- hsa-miR-3177-3p
- hsa-miR-4292
- hsa-miR-573
- hsa-miR-129-1-3p
- hsa-miR-3126-3p
- hsa-miR-339-5p
- hsa-miR-24-2-5p
- hsa-miR-379-3p
- hsa-miR-760
- hsa-miR-1253
- hsa-miR-624-3p
- hsa-miR-548u
- hsa-miR-502-3p
- hsa-miR-1271-5p
- hsa-miR-125b-5p
- hsa-miR-1180-3p
- hsa-miR-382-5p
- hsa-miR-132-3p
- hsa-miR-198
- hsa-miR-346
- hsa-miR-1229-3p
- hsa-miR-149-3p
- hsa-miR-1252-5p
- hsa-miR-10b-3p
- hsa-miR-320b
- hsa-miR-370-3p
- hsa-miR-532-3p
- hsa-miR-1233-3p
- hsa-miR-484
- hsa-miR-4319
- hsa-miR-1915-3p
- hsa-miR-874-3p
- hsa-miR-3161
- hsa-miR-129-2-3p
- hsa-miR-326
- hsa-miR-6893-3p
- hsa-miR-3176
- hsa-miR-125a-3p
- hsa-miR-3184-5p
- hsa-miR-1225-3p
- hsa-miR-296-3p
- hsa-miR-423-3p
- hsa-miR-17-3p
- hsa-miR-219a-5p
- hsa-miR-504-5p
- hsa-miR-221-3p
- hsa-miR-744-3p
- hsa-miR-143-3p
- hsa-miR-1293
- hsa-miR-3529-5p
- hsa-miR-514a-3p
- hsa-miR-133b
- hsa-miR-10a-3p
- hsa-miR-218-1-3p
- hsa-miR-668-3p
- hsa-miR-362-3p
- hsa-miR-3155a
- hsa-miR-873-5p
- hsa-miR-193b-3p
- hsa-miR-665
- hsa-miR-1182
